# CUE1-UBC7 ubiquitin-conjugating enzyme complex

Organism: Aspergillus nidulans FGSC A4
Source: Gene Ontology annotations
Aspect: cellular component
Evidence codes: IEA electronic annotation

A protein complex capable of ubiquitin-conjugating enzyme activity during ER-associated protein degradation (ERAD). In S. cerevisiae, UBC7 is the ubiquitin-conjugating enzyme (E2) and requires binding to the ER surface by CUE1.

Genes annotated directly (1):
- ANIA_08258 (E2 ubiquitin-conjugating protein UBC7): part of, IEA

Identifier: GO:1990389
Synonyms: CUE1-UBC7 ubiquitin-conjugating enzyme (E2)
Parent terms: is a ER ubiquitin ligase complex; is a ubiquitin conjugating enzyme complex
